Organism: Homo sapiens
Source: miEAA, GO Annotations indirect mature

microRNAs (52):
- hsa-let-7a-5p
- hsa-let-7b-5p
- hsa-miR-106a-3p
- hsa-miR-137-3p
- hsa-miR-140-3p
- hsa-miR-146a-3p
- hsa-miR-155-5p
- hsa-miR-21-5p
- hsa-miR-211-3p
- hsa-miR-2113
- hsa-miR-25-3p
- hsa-miR-301a-5p
- hsa-miR-301b-5p
- hsa-miR-3129-3p
- hsa-miR-3152-3p
- hsa-miR-3190-3p
- hsa-miR-32-5p
- hsa-miR-363-3p
- hsa-miR-367-3p
- hsa-miR-3692-3p
- hsa-miR-3921
- hsa-miR-4328
- hsa-miR-4653-5p
- hsa-miR-4733-3p
- hsa-miR-4752
- hsa-miR-4778-3p
- hsa-miR-484
- hsa-miR-5010-3p
- hsa-miR-548ac
- hsa-miR-548ae-3p
- hsa-miR-548ah-3p
- hsa-miR-548aj-3p
- hsa-miR-548am-3p
- hsa-miR-548aq-3p
- hsa-miR-548bb-3p
- hsa-miR-548d-3p
- hsa-miR-548h-3p
- hsa-miR-548j-3p
- hsa-miR-548x-3p
- hsa-miR-548z
- hsa-miR-5583-5p
- hsa-miR-5589-3p
- hsa-miR-593-5p
- hsa-miR-6077
- hsa-miR-615-3p
- hsa-miR-6753-5p
- hsa-miR-6833-5p
- hsa-miR-7-5p
- hsa-miR-7113-5p
- hsa-miR-769-5p
- hsa-miR-92a-3p
- hsa-miR-92b-3p

microRNA set: branched-chain amino acid biosynthetic process (GO:0009082)
